Gene set: PMC2883292 F2
Species: Homo sapiens
Database: Enrichr library PFOCR Pathways 2023
Study: PMC2883292
Set type: genes read from a pathway figure of a published paper
Resource: https://pfocr.wikipathways.org/

Genes (9):
- ILK (integrin linked kinase)
- IRS2 (insulin receptor substrate 2)
- SRC (SRC proto-oncogene, non-receptor tyrosine kinase)
- PDK1 (pyruvate dehydrogenase kinase 1)
- MTOR (mechanistic target of rapamycin kinase)
- AKT2 (AKT serine/threonine kinase 2)
- AKT3 (AKT serine/threonine kinase 3)
- AKT1 (AKT serine/threonine kinase 1)
- BAD (BCL2 associated agonist of cell death)
